RAF1
Homo sapiens, Harmonizome dataset Pathway Commons Protein-Protein Interactions

Raf-1 proto-oncogene, serine/threonine kinase. This gene is the cellular homolog of viral raf gene (v-raf). The encoded protein is a MAP kinase kinase kinase (MAP3K), which functions downstream of the Ras family of membrane associated GTPases to which it binds directly. Once activated, the cellular RAF1 protein can phosphorylate to activate the dual specificity protein kinases MEK1 and MEK2, which in turn phosphorylate to activate the serine/threonine specific protein kinases, ERK1 and ERK2. Activated ERKs are pleiotropic effectors of cell physiology and play an important role in the control of gene expression involved in the cell division cycle, apoptosis, cell differentiation and cell migration. Mutations in this gene are associated with Noonan syndrome 5 and LEOPARD syndrome 2. [provided by RefSeq, Jul 2008] (NCBI Entrez Gene Database, 5894)

Link: http://www.ncbi.nlm.nih.gov/gene/5894
Set type: interacting protein
Association: protein-protein associations from low-throughput or high-throughput protein-protein interaction data
Measurement: association by data aggregation

Genes (662):
MRPS22, TECR, GTF3C3, INPP5F, HADHB, HNRNPA0, PRKCB, PPFIA1, SRC, NDUFS1, PHLDB2, SACK1B, CLASP1, PPP2CA, SGK1, CPS1, MARS1, BLTP3B, AR, PRKACA, ATP2A2, TRIM32, TTC4, CDK18, ELP1,
PRPF6, NDUFS2, PIK3C2A, IPO9, OIP5, IQGAP2, CRKL, KRT18, RSU1, HSPH1, SAMD4B, PAK1, IKBKB, NONO, USP54, MARK2, PTGES3, PSMD3, PPP2R2D, TRIM28, RHOT1, GPRASP2, PSMC3, HAUS5, HDAC4,
PRKCE, ANKS1A, PPP2R2B, NCKIPSD, RPS6KA1, ZCCHC8, CCT5, PPP2R2C, GTF3C1, YWHAB, IGF2BP1, REEP4, RPS6KA6, LCK, AASS, ABLIM1, PEX5L, SIPA1L3, FCER1A, KRT19, CCT6A, ERCC3, DENND4A, YWHAH, TCP1,
TRIP11, SLC25A13, PLOD3, RCN2, SIPA1L2, TOP2A, TIAM1, CCT2, PLEKHA5, PPP2R5A, FER, WDR6, CAMKK1, RNGTT, PRKCI, LRPAP1, POLD1, PPP2R1A, NCKAP1, DMTN, PPP2CB, CYFIP2, TBC1D22B, PCBP1, MAP3K2,
HNRNPK, SLIT2, PRKDC, XRCC6, IL2RB, VDAC1, RFC3, PRKCZ, MAP3K5, FANCI, DDX52, PPP1CC, LMNA, RASSF8, SMARCC1, GLMN, MAP2K3, TP53BP2, DDX20, PAK4, CCT8, CDK1, TBL1XR1, ABCE1, PSMB4,
MAGED1, LRPPRC, PSMC1, SMC2, YWHAQ, R3HDM2, NDUFA5, PSMC4, EFEMP1, SRGAP2, DNAJB6, UPF1, KRT8, YY1, SORBS1, CNNM3, IRS4, PPP2R5E, SLC25A1, MAST3, C1QBP, MYO9B, PI4KB, PPP2R1B, EXO1,
CCT3, DOCK11, MTMR12, SCO2, TTC27, INTS10, EIF2AK2, PIN1, RABEP1, EEF1A1, MYBBP1A, CDK4, AKT1, RBBP8, GIGYF1, ZNF281, DOK1, IDH3B, ACACA, NRF1, LMO7, CCT4, REEP1, CHORDC1, CRTC1,
PSMC6, HIGD1A, CLASP2, XPO5, DDX1, CDK11A, PARVA, CDK17, DDX6, CEP170B, LSR, MRAS, PFKFB2, RFXANK, TMPO, BCAR1, AGAP3, VPS33B, EIF4E2, IDH3G, CHUK, AGTR1, RPS6KA3, AHSA1, PKP2,
PPP2R5B, RALGPS2, CRTC3, RFC2, UBE2D2, FBXW7, FBL, CDC42EP1, CLPB, PSMA7, NDUFA8, U2SURP, XPO1, YWHAE, UNC45A, MCM7, POLR2B, MAP2K4, STAM, TRRAP, EIF3I, KRAS, PEBP4, MSH2, AKAP8,
FBXW8, RTKN, KIF5B, GCDH, CYLD, PFKP, CDC25C, SH3RF1, SKP1, UBR2, PRKD3, NELFA, NFATC3, PRKCA, ARRB2, DCAF7, XPOT, RPN1, BAD, HSPA5, MSH3, P4HA1, CALU, TPD52L1, SARS1,
TIMM50, KLC3, CLN6, PTGES2, PBK, GARRE1, SH3RF3, CDK20, CALM1, RBL2, PPP1R12A, RCN1, HSPA8, FANCD2, BCL6, PSMD2, LARP1, NDUFS3, PSMA4, PELO, RASAL2, SNRNP200, RAB11FIP2, BRAP, CDC25A,
P4HA2, BIRC2, NUP153, WDR83, RPP30, HRAS, MAPK8IP3, ALOX15, AKT1S1, RPN2, AKAP8L, PSMD4, FCER1G, IRAK1, MAST2, MAPK8, DNAJA2, XRN1, PEBP1, BCL2L1, MARK1, LTK, MAPKAP1, SHOC2, EFTUD2,
DDR1, TSC2, CNKSR2, HSPD1, VCP, LPCAT1, PRKCQ, PRKD1, MAP2K2, VIPAS39, OSBPL3, RCAN1, PPID, STK3, GRB10, FAM53C, AFDN, RHEB, TUBA4A, CAD, SEC61A1, ARL1, RAPGEF6, PRKCH, SORBS2,
ATP1A1, PAK2, PPT1, PSMA1, PLCG1, PIK3R1, TBXA2R, TUBA1A, FKBP4, IPO4, RACK1, MLF2, SSR4, COPS3, AMPD2, IGF2BP2, ASS1, APAF1, ARHGEF2, IKBKG, ATP5F1C, NEDD4L, TSC1, CSE1L, NUCLEOLIN,
EGFR, SHROOM2, TUBGCP2, HDAC5, HASPIN, TANC2, KSR1, CDIPT, SQOR, FAM27E3, KIAA0930, DMPK, BIN1, FASN, TBC1D22A, PSMA5, LONP1, HDAC1, PRKD2, GLUD1, HDAC2, RICTOR, CDK9, TRMT1L, EEF1G,
TRABD, RAB11B, FYN, RPS2, AKT2, TTC9C, ABCB7, HSP90AA1, CEP250, MS4A2, DDX17, CSNK1A1, ERAS, DPM1, COPG2, MRPS34, CDK16, MAPK1, STUB1, SHKBP1, RANBP2, KPNA2, CHTF18, PPP2R2A, PDZD11,
MAPK3, HSP90AB1, PSMC2, ABL2, CNKSR1, SMYD3, TOMM34, CBL, SDF4, EIF3E, IQGAP3, GTF3C4, ALDH18A1, SH3KBP1, SHROOM3, PHKA2, HSPB1, ETFA, MSH6, RRAS, USP9X, BAG2, PRKAA1, IPO13, RNH1,
DDX3X, DIMT1, TBC1D4, PSME4, SCNN1B, SUCLG1, PIK3R2, IRS2, UBC, CFLAR, PIK3R3, FKBP5, PPP5C, YWHAG, NELFB, CEPT1, BRAF, EPB41L3, CIAO2B, NOP56, GNB2, GRIP1, RALGDS, KLC2, DENND1A,
CGN, PLK1, NUDCD3, NF1, PSMA3, DNAJA3, BCL2, RRAS2, RAP2A, RB1, OAT, DENND4C, USP8, ATAD3A, R3HDM1, ILK, DHX15, MYC, ARAF, NRAS, MYO9A, BAG1, HIPK4, POLR2A, PTPN14,
SMC4, MAP2K1, COPG1, IDH3A, MMS19, AURKB, AKT3, PAQR3, CACYBP, FKBPL, GBF1, SMARCA5, BIRC3, ACTL6A, MAGED2, KSR2, PRKCD, BAIAP2, EIF4A1, KLC1, CHD4, COXFA4, GNG4, PAK3, HSPA4,
RASA1, PSMB1, FOXO3, LIMA1, PHB1, JAK2, LATS1, PSMA2, RHOT2, SLC25A6, HNRNPF, KIF23, DYNC1H1, ERBB2, BIRC7, TUBG1, POLE, ALDH1B1, SPTLC1, CRTC2, RAP1A, GANAB, FCGR2B, ARF4, MDM2,
IPO7, AIFM1, GAPVD1, CTSB, XRCC5, GCN1, PARVB, TOP1, TBC1D5, CCDC6, DNAJC7, INSR, MYO5C, LIMS1, EDC3, LIMS2, YWHAZ, VAV1, KIAA1671, PTPN13, CDC37, UBE3C, WDR62, GTF2I, EP400,
TSC22D3, NISCH, NUP98, TTC28, SLC25A11, MAPK7, SQSTM1, ZFP36L2, ATP5MF, HELLS, JAK1, BCR, CCN1, AARSD1, NADK, CLK3, AIP, NR3C1, ADCY6, PARD3, SPRY4, PNKD, PLEKHA7, ZNF568, TBC1D1,
KPNB1, MARK3, PPP6C, SFN, CCT7, PSMB5, SAMD4A, WNK1, TRAFD1, STIP1, NEK9, RPAP3, RAB11FIP1, NUP133, PRKG1, PKM, MLF1, EIF4ENIF1, CDC25B, KIF1B, SYNE2, PPP2R5C, MTREX, PSMB3, PRKCG,
H2BC13, CEP170, ZNF121, MAX, NUDT14, SSR1, TUBB6, SCNN1G, MASP1, MOGS, CTTN, SCNN1A, RASD2, PPFIBP1, HDAC7, HNRNPM, ACOT8, LUZP1, ERBIN, EIF3B, DNAJB1, KLC4, DOK2, HGS, VKORC1,
PPM1H, TUBB4A, PPP2R5D, HSPA1B, MAP3K1, PPP1CA, GIGYF2, VAMP8, KPNA4, PARP8, RERG, DDX5, WDR77, RUVBL1, GNG2, TARS2, SCNN1D, PUM1, SLC25A12, RAE1, SH3PXD2A, INPP5D, CDK11B, HACL2, XIAP,
GTF3C2, RBBP7, NEDD4, KIF1C, RPS6KA4, RUVBL2, NAV1, PDGFRB, SPRY2, USP19, HUWE1, RFC5
